Set: Lipogranulomatosis
Species: Homo sapiens
Database: Enrichr library Rare Diseases AutoRIF Gene Lists
Set type: genes associated with a disease
Resource: https://amp.pharm.mssm.edu/geneshot/

Genes (117):
- ABO (ABO, alpha 1-3-N-acetylgalactosaminyltransferase and alpha 1-3-galactosyltransferase)
- ACER1 (alkaline ceramidase 1)
- ACER2 (alkaline ceramidase 2)
- ACER3 (alkaline ceramidase 3)
- AGL (amylo-alpha-1,6-glucosidase and 4-alpha-glucanotransferase)
- AKT1 (AKT serine/threonine kinase 1)
- ALK (ALK receptor tyrosine kinase)
- APOB (apolipoprotein B)
- APP (amyloid beta precursor protein)
- ARAF (A-Raf proto-oncogene, serine/threonine kinase)
- ASAH1 (N-acylsphingosine amidohydrolase 1)
- BAD (BCL2 associated agonist of cell death)
- BCR (BCR activator of RhoGEF and GTPase)
- BIRC5 (baculoviral IAP repeat containing 5)
- BRAF (B-Raf proto-oncogene, serine/threonine kinase)
- CAD (carbamoyl-phosphate synthetase 2, aspartate transcarbamylase, and dihydroorotase)
- CALR (calreticulin)
- CAPS (calcyphosine)
- CAPS2 (calcyphosine 2)
- CCL11 (C-C motif chemokine ligand 11)
- CCL18 (C-C motif chemokine ligand 18)
- CCL19 (C-C motif chemokine ligand 19)
- CCL2 (C-C motif chemokine ligand 2)
- CCL20 (C-C motif chemokine ligand 20)
- CCL4 (C-C motif chemokine ligand 4)
- CCL5 (C-C motif chemokine ligand 5)
- CCR1 (C-C motif chemokine receptor 1)
- CCR2 (C-C motif chemokine receptor 2)
- CCR3 (C-C motif chemokine receptor 3)
- CCR5 (C-C motif chemokine receptor 5)
- CCR6 (C-C motif chemokine receptor 6)
- CCR7 (C-C motif chemokine receptor 7)
- CD14 (CD14 molecule)
- CD163 (CD163 molecule)
- CD1A (CD1a molecule)
- CD1C (CD1c molecule)
- CD207 (CD207 molecule)
- CD274 (CD274 molecule)
- CD34 (CD34 molecule)
- CD4 (CD4 molecule)
- CD44 (CD44 molecule (IN blood group))
- CD68 (CD68 molecule)
- CDKN2A (cyclin dependent kinase inhibitor 2A)
- CERS1 (ceramide synthase 1)
- CGA (glycoprotein hormones, alpha polypeptide)
- CRP (C-reactive protein)
- CSF3R (colony stimulating factor 3 receptor)
- CTNS (cystinosin, lysosomal cystine transporter)
- CXCL10 (C-X-C motif chemokine ligand 10)
- DCT (dopachrome tautomerase)
- ECD (ecdysoneless cell cycle regulator)
- EED (embryonic ectoderm development)
- ERBB3 (erb-b2 receptor tyrosine kinase 3)
- GAL (galanin and GMAP prepropeptide)
- GAN (gigaxonin)
- GCA (grancalcin)
- GNA11 (G protein subunit alpha 11)
- GNAQ (G protein subunit alpha q)
- HIRA (histone cell cycle regulator)
- HNF1A (HNF1 homeobox A)
- HP (haptoglobin)
- IL6 (interleukin 6)
- INS (insulin)
- ITCH (itchy E3 ubiquitin protein ligase)
- JAK2 (Janus kinase 2)
- KIT (KIT proto-oncogene, receptor tyrosine kinase)
- KLF6 (KLF transcription factor 6)
- KRAS (KRas proto-oncogene, GTPase)
- KY (kyphoscoliosis peptidase)
- LCT (lactase)
- LMNA (lamin A/C)
- MAL (mal, T cell differentiation protein (MAL blood group))
- MAP2K1 (mitogen-activated protein kinase kinase 1)
- MAP2K2 (mitogen-activated protein kinase kinase 2)
- MARCO (macrophage receptor with collagenous structure)
- MIA (MIA SH3 domain containing)
- MIP (major intrinsic protein of lens fiber)
- MKI67 (marker of proliferation Ki-67)
- MMP14 (matrix metallopeptidase 14)
- MMP2 (matrix metallopeptidase 2)
- MSN (moesin)
- MTHFR (methylenetetrahydrofolate reductase)
- MTOR (mechanistic target of rapamycin kinase)
- NAB2 (NGFI-A binding protein 2)
- NF1 (neurofibromin 1)
- NF2 (NF2, moesin-ezrin-radixin like (MERLIN) tumor suppressor)
- NLRP3 (NLR family pyrin domain containing 3)
- NOD2 (nucleotide binding oligomerization domain containing 2)
- NODAL (nodal growth differentiation factor)
- NOTO (notochord homeobox)
- NRAS (NRAS proto-oncogene, GTPase)
- NTRK1 (neurotrophic receptor tyrosine kinase 1)
- PDGFRA (platelet derived growth factor receptor alpha)
- PDGFRB (platelet derived growth factor receptor beta)
- PIK3CA (phosphatidylinositol-4,5-bisphosphate 3-kinase catalytic subunit alpha)
- PLIN2 (perilipin 2)
- POLE (DNA polymerase epsilon, catalytic subunit)
- PTEN (phosphatase and tensin homolog)
- PTGS2 (prostaglandin-endoperoxide synthase 2)
- RBM14 (RNA binding motif protein 14)
- REN (renin)
- S100A1 (S100 calcium binding protein A1)
- SARS1 (seryl-tRNA synthetase 1)
- SMAD2 (SMAD family member 2)
- SMPD1 (sphingomyelin phosphodiesterase 1)
- SMS (spermine synthase)
- SP1 (Sp1 transcription factor)
- SRI (sorcin)
- SRL (sarcalumenin)
- STAT6 (signal transducer and activator of transcription 6)
- SUZ12 (SUZ12 polycomb repressive complex 2 subunit)
- TET2 (tet methylcytosine dioxygenase 2)
- TLE5 (TLE family member 5, transcriptional modulator)
- TNF (tumor necrosis factor)
- TP53 (tumor protein p53)
- XG (Xg glycoprotein (Xg blood group))
- ZBTB46 (zinc finger and BTB domain containing 46)
